SMPD1
Homo sapiens, miEAA, NPInter mature

microRNAs (43):
- hsa-miR-4278
- hsa-miR-4276
- hsa-miR-583
- hsa-miR-488-3p
- hsa-miR-299-3p
- hsa-miR-502-5p
- hsa-miR-449b-3p
- hsa-miR-632
- hsa-miR-641
- hsa-miR-613
- hsa-miR-34c-3p
- hsa-miR-92a-1-5p
- hsa-miR-501-3p
- hsa-miR-4288
- hsa-miR-554
- hsa-miR-363-3p
- hsa-miR-346
- hsa-miR-152-3p
- hsa-miR-1229-3p
- hsa-miR-874-3p
- hsa-miR-182-3p
- hsa-miR-449a
- hsa-miR-148b-3p
- hsa-miR-4291
- hsa-miR-922
- hsa-miR-629-3p
- hsa-miR-4290
- hsa-miR-3138
- hsa-miR-92b-3p
- hsa-miR-216a-3p
- hsa-miR-1253
- hsa-miR-367-3p
- hsa-miR-1271-5p
- hsa-miR-32-3p
- hsa-miR-103a-2-5p
- hsa-miR-25-3p
- hsa-miR-1910-5p
- hsa-miR-34a-3p
- hsa-miR-1246
- hsa-miR-148a-3p
- hsa-miR-96-3p
- hsa-miR-1825
- hsa-miR-762
